# B.pp

Organism: Caenorhabditis elegans
Source: Alliance of Genome Resources curated wild-type expression

post-embryonic cell of pedigree B.pp

Genes expressed here (2):
- lin-17 (Frizzled-4): (Nematoda Life Stage, in situ reporter) PMID:8804313
- lin-29 (C2H2-type domain-containing protein;Zinc finger transcription factor lin-29): (Nematoda Life Stage, immunohistochemistry) PMID:9986728

Identifier: WBbt:0007073
Parent terms: is a post-embryonic cell
